Organism: Homo sapiens
Source: ChEA3 tissue library, fibroblast
Content: genes co-expressed with the factor in samples of this tissue

Co-expressed genes (300):
CELF4, GPR35, RPS3AP46, ABC7-42418200C9.1, SLC16A10, MTHFD2P1, NOVA1, SLC25A48, MSX1, OPRK1, ELAVL3, NUGGC, LMO3, RHD, PPIAL4G, AC002429.5, AC083899.1, LILRA5, MIR9-1HG, SENP2, ZNF66, ATP8A2, SFI1, PGBD4, FOXB1,
GCM1, HNF1B, CTSLP2, CELF5, MPZL3, NIFKP4, DPP6, FMR1, ZNF578, MS4A2, CTD-2062F14.2, KCNMB1, FGF18, C16orf54, PTGIR, EMX2, DAW1, RP11-628J14.1, ITGAX, SCUBE1, ZNF688, ALG14, PPIL6, CFAP157, RND1,
PCDHGB6, MON1B, TTF2, ADAMTS18, CD3G, EMCN, EFR3B, MAS1, ST8SIA1, ZSWIM1, ZNF652, ADRB1, GPLD1, HAUS5, FBXO48, EMP2, SERAC1, FAM110D, PCDHB1, CDKL1, RPS6KA6, USF1, MDGA2, HMGN1P14, HINT3,
CTD-2369P2.10, SULT1A1, H2BC26, CNR2, ZNF333, PCDH17, SCLY, PEAK3, CCDC170, AFMID, RP11-451G4.2, ADPRHL1, LRRC37A, SIAE, TBR1, BCDIN3D, ZSCAN5A, DNAJB5P1, GPR85, FGF8, GSTO2, CCL16, PAX6, RIPPLY3, AC004386.4,
TTI2, EFCAB12, RP11-473P24.2, DNAL1, RAD51C, DLX3, HIF3A, ICA1L, GNPTAB, RP11-43P5.1, SLC24A4, PDE11A, GRIA4, SHISA9, LGI1, SRGAP2B, ANKRD13D, PPIE, AC008686.1, RP11-350G24.2, TCEANC, ODAD1, PCDH9, GRM3, TRIM72,
POU2F3, BLTP3A, NOS1AP, TLCD2, SAMD12, KIF3B, AMER3, NOVA2, TIMM50, DOK2, MAPKBP1, WBP11P1, MARCKSL1P2, CCNDBP1, ANKS4B, GPATCH2, C6orf132, ZNF285, TMEM107, RP5-928E24.4, RND2, GAN, ZNF268, TMT1A, KCNMB4,
CRB1, DLX6, VAMP2, PAX5, GPR137C, TNIP3, CNKSR2, DCUN1D3, TOX4, TMEM41A, RP5-994D16.11, RP11-354K4.1, GTF2IRD2, CCNC, TSPAN10, SLC29A4, ZNF3, CTC-479C5.12, RP11-503N18.5, NPFFR1, TMEM120B, EYA1, KB-1980E6.2, ETV3, ZNF284,
RP11-252A24.2, PPP1R9A, ADNP, SLC28A2, DCAKD, SUZ12P1, ASRGL1, RP11-113I24.1, EMC3-AS1, RP11-93O17.2, AC073055.2, TRMT9B, ERCC4, FUT2, ARGFXP1, SIX3, ASGR1, FAR2P1, IRF4, PSD4, HS3ST2, RP11-124L9.2, NCKAP1L, RP1-296G17.3, ACSF3,
ZNF781, SYT12, CICP27, MICA, UBTFL9, BPNT1, SLC26A4, RSRC1, H2BC3, RPGRIP1, KCNJ3, DYNC2I1, CD6, FKBP9P1, RUNX3, EXOSC6, METTL16, ELAPOR1, CACNG2, ICA1, ERBB4, TTC7B, PPM1N, YEATS2, GDPGP1,
MYOG, ACSF2, H4C1, H2AC7, AICDA, ANKRD30B, LTB4R, MYH7B, RAB37, KIAA1210, SHF, ZFR2, GTF3C5, MARVELD3, BCL10, H2AC12, AC098614.2, DSTNP1, PAK3, XKR4, RREB1, DNASE1, JAKMIP2, TEDDM1, MIGA1,
H4C13, KAT8, KCNJ15, TNFRSF13C, ZNF602P, RAB12, TIAL1, HMGB1P20, WNT3, AHDC1, MORN3, ONECUT2, ADGRF1, RP11-172F4.2, KLRK1, FBXL17, PPARA, OR8B5P, RAD52, TRIM41, FOXP3, RP11-330M2.4, SLC15A1, RP11-90H3.2, LGR6,
USP27X, HOOK2, ROS1, OR51E2, LILRA4, PTCH1, FOXI2, CAMK2B, STK31, CHTOP, LRTM2, CCR4, GPR4, TMPRSS11B, MOBP, SLITRK4, ARK2C, PTCH2, UBTFL11, MIA2, SKIDA1, IL1RAPL1, ANKS1B, IFNL3P1, U91328.2

Transcription factor: NFATC3 (nuclear factor of activated T cells 3)
